Organism: Mus musculus
Source: Alliance of Genome Resources curated wild-type expression
Aspect: anatomical structure
Further genes annotated only to more specific terms: 348

Genes expressed here (132):
- Fgf9 (fibroblast growth factor 9): (TS22, RNA in situ) PMID:29031500; (TS19, RNA in situ) PMID:29031500; 1 more
- Smarcad1 (SNF2 related chromatin remodeling ATPase with DExD box 1): (TS23, RNA in situ) PMID:1489724; (TS26, RNA in situ) PMID:1489724
- Hlx (H2.0-like homeobox): (TS17, RNA in situ) PMID:8901056
- Slit3 (slit guidance ligand 3): (TS22, RNA in situ) PMID:29031500
- Meis2 (Meis homeobox 2): (TS15, RNA in situ) PMID:9337137; (TS21, RNA in situ) PMID:9337137
- Bmpr1b (bone morphogenetic protein receptor, type 1B): (TS17, RNA in situ) PMID:10631182
- Gfra2 (glial cell line derived neurotrophic factor family receptor alpha 2): (TS21, RNA in situ) PMID:29031500; (TS22, RNA in situ) PMID:29031500; 1 more
- Sgo1 (shugoshin 1): (TS23, knock-in reporter) PMID:28465207; (TS20, immunohistochemistry) PMID:28465207; 7 more
- Cxcl12 (C-X-C motif chemokine ligand 12): (TS19, RNA in situ) PMID:29031500; (TS22, RNA in situ) PMID:29031500; 2 more
- Bmp2 (bone morphogenetic protein 2): (TS22, RNA in situ) PMID:29031500
- Tgfb3 (transforming growth factor, beta 3): (TS22, RNA in situ) PMID:29031500; (TS20, RNA in situ) PMID:2015789
- Tcf21 (transcription factor 21): (TS21, RNA in situ) PMID:9545521; (TS17, RNA in situ) PMID:9733105; 1 more
- Tgfb2 (transforming growth factor, beta 2): (TS17, RNA in situ) PMID:1373953
- Fstl1 (follistatin-like 1): (TS20, RNA in situ) PMID:17129766
- Ntn1 (netrin 1): (TS21, RNA in situ) PMID:29031500; (TS22, RNA in situ) PMID:29031500; 2 more
- Gli1 (GLI-Kruppel family member GLI1): (TS19, RNA in situ) PMID:8150204; (TS22, RNA in situ) PMID:8150204; 1 more
- Inhba (inhibin beta-A): (TS19, RNA in situ) PMID:29031500; (TS21, RNA in situ) PMID:29031500
- Nkx3-2 (NK3 homeobox 2): (TS14, RNA in situ) PMID:9256352
- Kifbp (kinesin family binding protein): (TS17, RNA in situ) PMID:29192291
- Hoxa5 (homeobox A5): (TS20, RNA in situ) PMID:9603431; (TS14, RNA in situ) PMID:10564089
- Tead2 (TEA domain family member 2): (TS20, RNA in situ) PMID:8702974
- Rxrg (retinoid X receptor gamma): (TS20, RNA in situ) PMID:18561907; (TS22, RNA in situ) PMID:18561907
- Hoxb5 (homeobox B5): (TS20, RNA in situ) PMID:2458220
- Nfib (nuclear factor I/B): (TS19, RNA in situ) PMID:9056636
- Bmp5 (bone morphogenetic protein 5): (TS24, RNA in situ) PMID:29031500; (TS22, RNA in situ) PMID:29031500; 2 more
- Myc (Myc proto-oncogene, bHLH transcription factor): (TS21, RNA in situ) PMID:1459449
- Wnt5b (WNT family member 5B): (TS21, RNA in situ) PMID:29031500
- Robo2 (roundabout guidance receptor 2): (TS22, RNA in situ) PMID:29031500
- Cyp26a1 (cytochrome P450, family 26, subfamily a, polypeptide 1): (TS22, RNA in situ) PMID:18561907; (TS20, RNA in situ) PMID:18561907
- Hic1 (hypermethylated in cancer 1): (TS19, knock-in reporter) PMID:21309068
- Cdh2 (cadherin 2): (TS23, immunohistochemistry) PMID:9240562
- Tead1 (TEA domain family member 1): (TS20, RNA in situ) PMID:8702974
- Wnt2b (wingless-type MMTV integration siteWNT): (TS24, RNA in situ) PMID:29031500; (TS22, RNA in situ) PMID:29031500; 3 more
- Col1a1 (collagen, type I, alpha 1): (TS17, RNA in situ) PMID:8785585
- Aldh1a2 (aldehyde dehydrogenase family 1, subfamily A2): (TS20, RNA in situ) PMID:11744377; (TS20, RNA in situ) PMID:18561907; 3 more
- Efnb2 (ephrin B2): (TS24, RNA in situ) PMID:29031500; (TS22, RNA in situ) PMID:29031500; 2 more
- Mdk (midkine): (TS22, RNA in situ) PMID:29031500
- Ywhae (tyrosine 3-monooxygenase/tryptophan 5-monooxygenase activation protein, epsilon polypeptide): (TS23, RNA in situ) PMID:7750640; (TS20, RNA in situ) PMID:7750640
- Tgfbr2 (transforming growth factor, beta receptor II): (TS23, RNA in situ) PMID:8541216; (TS21, RNA in situ) PMID:8541216
- Snai1 (snail family zinc finger 1): (TS20, RNA in situ) PMID:1483390
- Jag1 (jagged 1): (TS22, RNA in situ) PMID:29031500
- Ntf3 (neurotrophin 3): (TS19, RNA in situ) PMID:29031500; (TS21, RNA in situ) PMID:29031500; 2 more
- Nfic (nuclear factor I/C): (TS19, RNA in situ) PMID:9056636
- Flrt3 (fibronectin leucine rich transmembrane protein 3): (TS22, RNA in situ) PMID:29031500
- Bmp7 (bone morphogenetic protein 7): (TS14, RNA in situ) PMID:7605753; (TS17, RNA in situ) PMID:7605753
- Pdgfrb (platelet derived growth factor receptor, beta polypeptide): (TS22, RNA in situ) PMID:8018985
- Sema6d (sema domain, transmembrane domain (TM), and cytoplasmic domain, (semaphorin) 6D): (TS24, RNA in situ) PMID:29031500; (TS22, RNA in situ) PMID:29031500; 2 more
- Aldh1a3 (aldehyde dehydrogenase family 1, subfamily A3): (TS22, RNA in situ) PMID:18561907; (TS20, RNA in situ) PMID:18561907
- Tbx2 (T-box 2): (TS20, RNA in situ) PMID:8853987
- Ptprd (protein tyrosine phosphatase receptor type D): (TS22, RNA in situ) PMID:29031500
- Lama1 (laminin, alpha 1): (TS24, RNA in situ) PMID:18418846; (TS20, RNA in situ) PMID:18418846
- Acta2 (actin alpha 2, smooth muscle, aorta): (TS20, immunohistochemistry) PMID:17129766
- Edn3 (endothelin 3): (TS22, RNA in situ) PMID:29031500
- Hoxa4 (homeobox A4): (TS20, RNA in situ) PMID:2563568
- Lamb1 (laminin B1): (TS22, RNA in situ) PMID:18418846; (TS20, RNA in situ) PMID:18418846
- Col6a2 (collagen, type VI, alpha 2): (TS22, immunohistochemistry) PMID:8806434
- Efna5 (ephrin A5): (TS22, RNA in situ) PMID:29031500; (TS24, RNA in situ) PMID:29031500; 1 more
- Ptch1 (patched 1): (TS21, RNA in situ) PMID:8595881; (TS21, RNA in situ) PMID:9152005; 2 more
- Sema3d (sema domain, immunoglobulin domain (Ig), short basic domain, secreted, (semaphorin) 3D): (TS24, RNA in situ) PMID:29031500; (TS21, RNA in situ) PMID:29031500; 2 more
- Id1 (inhibitor of DNA binding 1, HLH protein): (TS20, RNA in situ) PMID:1426618
- Ceacam1 (CEA cell adhesion molecule 1): (TS17, immunohistochemistry) PMID:8896983
- Col1a2 (collagen, type I, alpha 2): (TS17, RNA in situ) PMID:8785585
- Rxra (retinoid X receptor alpha): (TS20, RNA in situ) PMID:18561907; (TS22, RNA in situ) PMID:18561907
- Nid2 (nidogen 2): (TS22, RNA in situ) PMID:12243745
- Tgfb1 (transforming growth factor, beta 1): (TS21, RNA in situ) PMID:29031500; (TS24, RNA in situ) PMID:29031500; 3 more
- Igf1 (insulin-like growth factor 1): (TS24, RNA in situ) PMID:29031500; (TS22, RNA in situ) PMID:29031500; 2 more
- Slit2 (slit guidance ligand 2): (TS21, immunohistochemistry) PMID:23161783; (TS22, RNA in situ) PMID:29031500
- Hmga2 (high mobility group AT-hook 2): (TS19, RNA in situ) PMID:7651535
- Gdnf (glial cell line derived neurotrophic factor): (TS22, RNA in situ) PMID:29031500; (TS19, RNA in situ) PMID:29031500; 5 more
- Kit (Kit proto-oncogene receptor tyrosine kinase): (TS21, RNA in situ) PMID:1713863; (TS17, RNA in situ) PMID:1713863
- Slitrk3 (SLIT and NTRK-like family, member 3): (TS22, RNA in situ) PMID:29031500
- Igf1r (insulin-like growth factor I receptor): (TS21, RNA in situ) PMID:29031500; (TS19, RNA in situ) PMID:29031500; 2 more
- Hhip (Hedgehog-interacting protein): (TS22, RNA in situ) PMID:10050855; (TS17, RNA in situ) PMID:10050855
- Tbx3 (T-box 3): (TS20, RNA in situ) PMID:8853987
- Fancc (Fanconi anemia, complementation group C): (TS21, RNA in situ) PMID:8789444
- Ntn3 (netrin 3): (TS22, RNA in situ) PMID:29031500; (TS21, RNA in situ) PMID:29031500; 1 more
- Gli2 (GLI-Kruppel family member GLI2): (TS22, RNA in situ) PMID:8150204; (TS19, RNA in situ) PMID:8150204
- Slit1 (slit guidance ligand 1): (TS22, RNA in situ) PMID:29031500; (TS24, RNA in situ) PMID:29031500
- Plxna1 (plexin A1): (TS24, RNA in situ) PMID:29031500
- Bdnf (brain derived neurotrophic factor): (TS22, RNA in situ) PMID:29031500
- Cdkn1c (cyclin dependent kinase inhibitor 1C): (TS21, immunohistochemistry) PMID:11677056
- Nrtn (neurturin): (TS22, RNA in situ) PMID:29031500
- Efna1 (ephrin A1): (TS21, RNA in situ) PMID:29031500; (TS19, RNA in situ) PMID:29031500; 2 more
- Hoxa10 (homeobox A10): (TS20, RNA in situ) PMID:7862151
- Fn1 (fibronectin 1): (TS15, immunohistochemistry) PMID:8937746; (TS20, immunohistochemistry) PMID:8937746
- Mfap2 (microfibrillar-associated protein 2): (TS24, RNA in situ) PMID:8262979
- Sema5a (sema domain, seven thrombospondin repeats (type 1 and type 1-like), transmembrane domain (TM) and short cytoplasmic domain, (semaphorin) 5A): (TS19, RNA in situ) PMID:29031500; (TS22, RNA in situ) PMID:29031500; 2 more
- Mmrn1 (multimerin 1): (TS17, RNA in situ) PMID:14996434
- Gfra1 (glial cell line derived neurotrophic factor family receptor alpha 1): (TS24, RNA in situ) PMID:29031500; (TS19, RNA in situ) PMID:29031500; 2 more
- Sema3a (sema domain, immunoglobulin domain (Ig), short basic domain, secreted, (semaphorin) 3A): (TS19, RNA in situ) PMID:29031500; (TS22, RNA in situ) PMID:29031500; 2 more
- Gli3 (GLI-Kruppel family member GLI3): (TS22, RNA in situ) PMID:8150204; (TS19, RNA in situ) PMID:8150204
- Gtf2ird1 (general transcription factor II I repeat domain-containing 1): (TS21, knock-in reporter) PMID:17239664
- Etv4 (ets variant 4): (TS23, RNA in situ) PMID:9285689
- Bmp4 (bone morphogenetic protein 4): (TS22, RNA in situ) PMID:29031500; (TS17, RNA in situ) PMID:1893873
- Pls3 (plastin 3 (T-isoform)): (TS17, immunohistochemistry) PMID:7655078
- Etv5 (ets variant 5): (TS23, RNA in situ) PMID:9285689
- Fgf10 (fibroblast growth factor 10): (TS13, RNA in situ) PMID:19609448
- Phox2b (paired-like homeobox 2b): (TS17, immunohistochemistry) PMID:16854219
- Rbp1 (retinol binding protein 1, cellular): (TS22, RNA in situ) PMID:1966045; (TS20, RNA in situ) PMID:1966045
- Efnb1 (ephrin B1): (TS19, RNA in situ) PMID:29031500; (TS21, RNA in situ) PMID:29031500; 1 more
- Rarb (retinoic acid receptor, beta): (TS22, RNA in situ) PMID:18561907; (TS22, RNA in situ) PMID:1966045; 1 more
- F3 (coagulation factor III, tissue factor): (TS15, immunohistochemistry) PMID:8686734; (TS22, immunohistochemistry) PMID:8686734
- Ptn (pleiotrophin): (TS22, RNA in situ) PMID:29031500
- Col4a1 (collagen, type IV, alpha 1): (TS20, RNA in situ) PMID:8359228
- Pbx3 (pre B cell leukemia homeobox 3): (TS21, RNA in situ) PMID:16434237; (TS17, RNA in situ) PMID:16434237
- Ednrb (endothelin receptor type B): (TS24, RNA in situ) PMID:29031500; (TS22, RNA in situ) PMID:29031500; 1 more
- Col6a1 (collagen, type VI, alpha 1): (TS22, immunohistochemistry) PMID:8806434
- Foxf1 (forkhead box F1): (TS18, RNA in situ) PMID:11124112; (TS17, RNA in situ) PMID:11124112; 1 more
- Wnt5a (WNT family member 5A): (TS24, RNA in situ) PMID:29031500; (TS22, RNA in situ) PMID:29031500; 2 more
- Rarg (retinoic acid receptor, gamma): (TS20, RNA in situ) PMID:18561907; (TS22, RNA in situ) PMID:18561907
- Pkd1 (polycystin 1, transient receptor potential channel interacting): (TS21, RNA in situ) PMID:10213389
- Hoxa1 (homeobox A1): (TS14, RNA in situ) PMID:1673098
- Flrt2 (fibronectin leucine rich transmembrane protein 2): (TS22, RNA in situ) PMID:29031500
- Fgfr1 (fibroblast growth factor receptor 1): (TS21, RNA in situ) PMID:29031500; (TS24, RNA in situ) PMID:29031500; 2 more
- Fendrr (Foxf1 adjacent non-coding developmental regulatory RNA): (TS20, RNA in situ) PMID:24939938
- Nrg1 (neuregulin 1): (TS22, RNA in situ) PMID:29031500; (TS24, RNA in situ) PMID:29031500; 1 more
- Rara (retinoic acid receptor, alpha): (TS21, RNA in situ) PMID:10842077; (TS20, RNA in situ) PMID:18561907; 1 more
- Col6a3 (collagen, type VI, alpha 3): (TS22, immunohistochemistry) PMID:8806434
- Ntrk3 (neurotrophic tyrosine kinase, receptor, type 3): (TS21, RNA in situ) PMID:8223273; (TS22, RNA in situ) PMID:29031500
- Mycn (Mycn proto-oncogene, bHLH transcription factor): (TS21, knock-in reporter) PMID:24397388
- Tgfbr1 (transforming growth factor, beta receptor I): (TS17, immunohistochemistry) PMID:9879710
- Emilin2 (elastin microfibril interfacer 2): (TS17, RNA in situ) PMID:14996434
- Efna4 (ephrin A4): (TS21, RNA in situ) PMID:29031500; (TS22, RNA in situ) PMID:29031500; 2 more
- Plxnb1 (plexin B1): (TS24, RNA in situ) PMID:29031500; (TS22, RNA in situ) PMID:29031500; 1 more
- Rxrb (retinoid X receptor beta): (TS22, RNA in situ) PMID:18561907; (TS20, RNA in situ) PMID:18561907
- Ptprm (protein tyrosine phosphatase receptor type M): (TS22, RNA in situ) PMID:29031500
- Tfdp1 (transcription factor Dp 1): (TS20, RNA in situ) PMID:9000141
- Tmtc3 (transmembrane and tetratricopeptide repeat containing 3): (TS17, knock-in reporter) PMID:21956870
- Cyp26b1 (cytochrome P450, family 26, subfamily b, polypeptide 1): (TS20, RNA in situ) PMID:18561907; (TS22, RNA in situ) PMID:18561907
- Nfia (nuclear factor I/A): (TS19, RNA in situ) PMID:9056636
- Foxf2 (forkhead box F2): (TS20, RNA in situ) PMID:14745957
- Etv1 (ets variant 1): (TS23, RNA in situ) PMID:9285689

Structure: gut mesenchyme
Identifier: EMAPA:32909
Parent terms: is a alimentary system mesenchyme; part of gut
Child terms with annotated genes: foregut diverticulum mesenchyme (6); hindgut diverticulum mesenchyme (4); midgut mesenchyme (41); foregut-midgut junction mesenchyme (100); hindgut mesenchyme (32); intestine mesenchyme (154); foregut mesenchyme (249)
